# elevated pulmonary artery pressure

Organism: Homo sapiens
Source: Harmonizome dataset HPO Gene-Disease Associations
Set type: phenotype
Association: gene-phenotype associations by mapping disease genes to disease phenotypes
Measurement: association by data aggregation

An abnormally elevated blood pressure in the circulation of the pulmonary artery. (Human Phenotype Ontology, HP_0004890)

Genes (80):
MT-ND1, JAK2, MT-CO2, MT-TQ, IDUA, MT-TS2, BMPR2, MT-TH, CLCN7, MT-CO1, MT-ND6, CCN2, HLA-B, DOCK6, BSCL2, BANF1, EIF2AK4, SARS2, COL1A2, SMAD4, FIG4, ALMS1, TBX4, CAV1, MT-ND4,
NFIX, ACVRL1, TNFSF11, RBPJ, HBB, SNX10, HLA-DRB1, THPO, MGP, FOS, MT-CO3, MT-TS1, NOTCH1, IKBKG, FBN1, MT-TL1, FLNA, CHST3, ABCD4, NFU1, FOXF1, COL1A1, CACNA1D, TCIRG1, MT-TW,
GJA1, GDF2, KIAA0319L, SMAD9, GBA1, ENG, IRF5, MT-TF, MPL, GATA6, SFTPB, TBX2, LIPA, ACTA2, EOGT, SCARB2, COX7B, ARHGAP31, PDSS1, LIFR, NOD2, SLC37A4, CCR6, IL12B, MT-ND5,
AGPAT2, HSPG2, ADAMTSL2, SFTPA2, MLX

Link: http://compbio.charite.de/hpoweb/showterm?id=HP:0004890
